# positive regulation of eating behavior

Organism: Mus musculus
Source: Gene Ontology annotations
Aspect: biological process
Evidence codes: IEA electronic annotation; IMP mutant phenotype; ISO sequence orthology

Any process that activates or increases the frequency, rate or extent of eating behavior.

Genes annotated directly (4):
- Ghsr (growth hormone secretagogue receptor): involved in, ISO; IEA
- Npy (neuropeptide Y): involved in, ISO; IEA
- Opn3 (opsin 3): involved in, IMP PMID:39951488
- Oprk1 (opioid receptor, kappa 1): involved in, ISO; IEA

Genes annotated directly: involved in, ISO (4):
Agrp Ghrl Mtor Sgip1

Identifier: GO:1904000
Synonyms: positive regulation of eating behaviour; up regulation of eating behavior; up regulation of eating behaviour; up-regulation of eating behavior; up-regulation of eating behaviour; upregulation of eating behavior
Parent terms: is a regulation of eating behavior; is a positive regulation of feeding behavior
Regulates: positively regulates eating behavior
